# actomyosin structure organization

Organism: Homo sapiens
Source: Harmonizome dataset GO Biological Process Annotations 2023
Set type: biological process
Association: gene-biological process associations from curated gene annotations
Measurement: association by literature curation

A process that is carried out at the cellular level which results in the assembly, arrangement of constituent parts, or disassembly of cytoskeletal structures containing both actin and myosin or paramyosin. The myosin may be organized into filaments. (Gene Ontology, GO_0031032)

Genes (78):
CUL3, MYH10, EPB41L3, ANKRD1, TNFAIP1, F11R, BMP10, TMOD3, CSRP3, LMOD1, RHOA, ITGB1, TNNT3, MYH7, MYH9, LMOD2, MYH6, FLII, FAM171A1, PHACTR1, SORBS1, MYH11, ALKBH4, ITGB5, TNNT2,
ACTC1, ARRB1, KCTD13, MYOZ1, PGM5, CDC42BPB, CASQ1, ROCK1, MYOZ2, FHDC1, WDR1, FRMD3, TNNT1, TMOD2, MYH3, CDC42BPG, SIX4, TPM1, EPB41L4A, MYLK3, CAPN3, MYO18A, TTN, KLHL41, FHOD3,
MYOM2, ZYX, EPB41L1, MYPN, FRMD5, FLNC, TCAP, PDCD10, EPB41, OBSCN, ROCK2, CSRP1, TMOD1, TMOD4, ACTN2, LMOD3, SYNPO2L, EPB41L5, EPB41L4B, CDC42BPA, TJP1, SRC, KRT19, EPB41L2, MYH7B,
MYL9, CSRP2, PDLIM1

Link: http://amigo.geneontology.org/amigo/term/GO_0031032
